Set: GOMF_AMINOPEPTIDASE_ACTIVITY
Species: Homo sapiens
Database: MSigDB 2026.2.Hs, GO molecular function
Description: aminopeptidase activity
Exact source: GO:0004177

Members (35):
F11 METAP1D AOPEP ANPEP XPNPEP1 TPP2 ACTMAP LVRN NPEPPSP1 JMJD7 METAP1 XPNPEP3 LTA4H METAP2 PLBD1 KDM8 LNPEP PEPD MMP16 MMP15 CTSH MMP14 NPEPPS RNPEPL1 BLMH
MMP17 TRHDE DNPEP LAP3 NAALADL1 ERAP2 ENPEP XPNPEP2 RNPEP ERAP1
